# nuclear periphery

Organism: Danio rerio
Source: Gene Ontology annotations
Aspect: cellular component
Evidence codes: IBA biological aspect of ancestor; IEA electronic annotation; ISS sequence or structural similarity

The portion of the nuclear lumen proximal to the inner nuclear membrane.

Genes annotated directly (4):
- tprb (translocated promoter region b, nuclear basket protein): located in, IEA
- tpra (translocated promoter region a, nuclear basket protein): located in, IEA
- anapc4 (anaphase promoting complex subunit 4): is active in, IBA
- nup93 (nucleoporin 93): located in, ISS

Further genes annotated to more specific terms (3):
narf suv39h1a suv39h1b

Identifier: GO:0034399
Parent terms: is a cellular anatomical structure; part of nuclear lumen
Child terms with annotated genes: nuclear lamina (3)
